microRNA set: GO0005267 potassium channel activity
Species: Mus musculus
Database: miEAA, miRWalk GO mature

microRNAs (23):
mmu-let-7b-5p, mmu-miR-124-3p, mmu-miR-136-5p, mmu-miR-140-5p, mmu-miR-149-5p, mmu-miR-15a-5p, mmu-miR-181a-5p, mmu-miR-190a-5p, mmu-miR-19b-3p, mmu-miR-223-3p, mmu-miR-24-3p, mmu-miR-26a-5p, mmu-miR-297a-5p, mmu-miR-301b-3p, mmu-miR-30e-5p, mmu-miR-340-5p, mmu-miR-34b-5p, mmu-miR-362-5p, mmu-miR-425-5p, mmu-miR-541-5p, mmu-miR-758-3p, mmu-miR-7b-5p, mmu-miR-9-5p
